regulation of photoreceptor cell axon guidance (GO:2000289)
Drosophila melanogaster, FlyEnrichr library GO Biological Process GeneRIF

Set type: genes linked to the term through PubMed papers that mention both

Genes (10):
Dys, Mp, net, Actbeta, Sema1a, daw, not, fra, eya, Dg
